# ZNF2 (zinc finger protein 2)

Organism: Homo sapiens
Source: ChEA3 tissue library, urinary
Content: genes co-expressed with the factor in samples of this tissue

Co-expressed genes (300):
TSLIG2, MISO1, RP11-362F19.2, LIPT1, GUSBP5, ZNF684, DBR1, ADCY10, LRRC34, ANAPC1P1, SNIP1, ZCWPW2, GRK4, FLACC1, TATDN3, HAUS3, AL023875.1, FNBP1P1, SLC9B1, ASB14, TSACC, NME9, AC144530.1, AC006026.1, CD160,
CIDECP1, METTL14, AL590235.1, CCDC163, TM4SF20, EFHB, GPATCH11, RP11-730A19.5, TMEM17, GTPBP8, ZSCAN20, CCDC158, TMPRSS12, ZNF619, RPL18AP7, DNAAF10, ZNF90P1, CFAP299, RBBP5, C2orf15, ZFP69, DYDC1, RP5-966M1.7, RP11-310N16.1, PIGX,
EEF1A1P25, PRORY, PP2D1, AF111168.1, TEDDM1, AC010886.2, CENPL, RRH, LRRIQ3, ABHD18, RPL6P2, PABPC1P1, RBM44, WDR17, NSUN3, AC073052.1, OCLM, HNRNPA1P39, CRIPTOP6, RP11-101O6.2, PRR23C, APOBEC4, AL356289.1, C3orf49, NME6,
DDX50P1, PDC, AL365181.1, RP11-451F14.1, SPMIP3, RP11-71H17.1, ZNF461, CEP135, ZNF620, RP11-536L3.4, RP11-690I21.1, EEF1B2P7, HSPE1P25, EIF2S2P5, LRIT3, SEMA4F, NPM1P39, POLN, OR7E100P, SLC4A1AP, RP11-809N15.3, VDAC1P13, RP11-214J9.1, ZG16, DUTP1,
OTUD6A, AC009022.1, CTD-2651B20.5, LEKR1, CEP19, RGPD4, AGBL4, KLHL2P1, GDPD1, IRGM, IFT54, PTGES3P2, VPS26BP1, AC019097.7, RRP15, EXOG, DPRXP1, CCDC27, CTD-2206N4.4, HTR5BP, BTBD8, EFCAB7, GSTCD, RP11-271C24.3, RP11-624D20.1,
RPL23AP30, NGLY1, CIMIP5, RP11-390G14.1, CBX5P1, PFN4, SERBP1P5, RPS3AP12, SLC25A33, RP11-231P20.6, RP11-392O18.2, MTND4P26, ZRANB3, RP11-341N2.5, MASP2, MTCO3P42, AC009302.2, RFT1, ZNF501, ZMYM6, RP11-529H22.1, SDE2, RP11-453E17.4, RP11-731J8.1, DRC9,
RP11-397P13.6, HSPA8P19, RP11-551G24.2, FCF1P2, LIAS, LYG2, ABCA11P, UQCRHL, LRRC66, HNRNPDLP2, RP11-142L1.3, OR4F13P, MRPS18AP1, TBCAP3, RP11-483G21.3, SLIRP-OT1, AC136289.1, PGAM1P6, RP11-568G11.4, MTND5P16, THUMPD2, AIRIM, AC019070.1, TIGD4, ASB18,
ZBTB49, MORF4L1P1, LRRC39, RP11-334A14.2, RP3-499B10.3, RP11-588L15.1, ABHD1, RP11-211A18.2, RP4-657E11.10, WDR64, RP4-700A9.1, SNX5P1, FSAF1, NDUFB4P1, AC006335.11, RP4-635A23.4, AGGF1P3, RPL17P17, ZNF852, ABCG5, TRMT10A, GDI2P2, CFAP276, G6PC2, RPL23AP40,
METTL2A, C1GALT1C1L, ELOCP19, RP11-580P21.1, RPSAP16, AGGF1P10, GS1-304P7.2, DNAI3, AURKAP1, RP4-566D2.1, AC066615.1, TAF1A, NAP1L4P1, RP13-580B18.1, RP11-382D8.3, PABPC1P7, RPS24P8, RPSAP21, COPS7B, MTND2P23, RP11-739N20.3, RP11-568K15.2, FTH1P3, CEP97, FAM194C,
FAM204BP, RP11-608O8.2, DDX59, RFTN2, GMCL1P2, RP11-624J6.2, CIR1P2, SWSAP1, IHO1, FCF1P7, SUMO1P2, RP5-1056L3.3, ETNPPL, HSPE1P13, HNRNPA3P12, AC108868.3, SLC2A3P2, RP11-206F17.2, YBX1P3, RP11-311B14.1, FAAP24, MTATP8P1, RP11-420C9.1, RP1-206D15.5, MTND5P25,
DDX18, HSPA8P18, AC074367.1, TRIM61, AUNIP, RP11-157F20.1, TRIM60P14, RP11-50D9.1, MTCO1P46, AC097721.1, MTND4P23, RP4-728D4.3, FREM3, RPS26P15, POU1F1, AC073069.2, CCDC39, CCDC181, SPATA31H1, AC140076.1, RP11-531F16.3, BOLA3, AOX3P, NUP210L, RPL21P23,
CIBAR1P2, ATP6V0E1P2, HSPE1P27, RP11-384A12.1, NPM1P29, RP11-330C7.3, RP11-201O14.1, ASZ1, RP11-723O4.6, BOLA2P2, AC008074.5, WDR5B, RP11-365D23.4, RP11-401N16.2, LAMTOR5P1, RP11-55C6.1, MSH4, AC006994.1, RP11-225N10.3, RP11-1008M1.1, FDXACB1, AC104651.3, COG2, TPM3P7, ZNF669
